farnesyl diphosphatase activity
Homo sapiens, Gene Ontology annotations

Catalysis of the reaction: (2E,6E)-farnesyl diphosphate + H2O = (2E,6E)-farnesyl phosphate + phosphate + H+.

Identifier: GO:0120557
Parent terms: is a polyprenyl diphosphate phosphatase activity
Aspect: molecular function
Evidence codes: EXP inferred from experiment; IEA electronic annotation

Genes annotated directly (3):
- NUDT15 (nudix hydrolase 15): enables, EXP PMID:38944687; IEA
- NUDT18 (nudix hydrolase 18): enables, EXP PMID:38944687; IEA
- PLPP6 (phospholipid phosphatase 6): enables, EXP PMID:19220020; EXP PMID:20110354; IEA
